gallbladder development
Macaca mulatta, Gene Ontology annotations

The progression of the gallbladder over time, from its initial formation to the mature structure. The gallbladder is a cavitated organ that stores bile.

Identifier: GO:0061010
Parent terms: is a animal organ development; part of hepaticobiliary system development
Aspect: biological process
Evidence codes: IEA electronic annotation

Genes annotated directly (1):
- NIPBL (NIPBL cohesin loading factor): involved in, IEA
